Organism: Homo sapiens
Source: KEA3, STRING library
Content: functional partners from STRING

Associated proteins (1126):
YWHAZ, DLX5, EFNA5, PPP1CA, ACTR3C, RABL2A, GDF5, BPTF, SOX17, SRGAP1, CRHR1, EP300, ACAP2, GRB2, CLIC6, PTPRM, KIF2B, PI4KA, XRCC3, TNK2, INPPL1, BIRC2, WAS, CFC1, USH1C,
BIRC6, PAPLN, MAPK6, PTPN18, PTPRZ1, CDX2, MTMR4, TSSK2, FKBP6, GATA6, FKBP1C, ATAD3C, VAV2, CALN1, E2F6, CFC1B, HNF4A, LEF1, FMNL3, UBE2I, TRIB3, STK11, IKZF4, FAM174C, ADAMTS19,
VGLL2, SMARCC1, DIABLO, SIL1, UCK1, NTNG2, ACTR2, KCNJ9, PLCZ1, TRAPPC14, IGHV4-38-2, RAB5C, PDZK1, ERLEC1, STRN3, CYTIP, WFIKKN2, FKBP15, ARL8B, RAB39A, MIXL1, ATXN7L1, PTPN21, DAPL1, KMT2D,
CTDNEP1, DOK4, UAP1L1, DERL3, ZFYVE1, ACVR2A, ALG2, PARD6B, WNT2B, RAC3, MAPK12, BAMBI, FGF13, UBE2E1, RHOC, CORO1A, SLC37A1, SKP1, SMAD1, PLCE1, FRS3, VDR, STRN, TECRL, STK32A,
LIN28A, PLAGL1, CFL1, UBE2E3, ITGB2, UBE2U, PLCB1, ALG1L2, ZSWIM6, STAT4, ITGA8, INPP5J, KIF24, PNPLA2, ITGA6, RGS20, MAP2K2, ARAF, RIT2, EYS, CER1, EFNB1, RRAD, VPREB1, PTPRJ,
FZD9, VAV3, WWP2, KDM6B, ARF3, UAP1, SOS2, LRIT2, PTPN23, ITGA9, CREBBP, REM1, FURIN, RAB25, RAP2A, FMN1, IGHV3-43D, RGS10, SHROOM3, LRIT3, EFNA3, KIAA1328, BMP7, UBE2L3, PATJ,
FN1, MYL7, RALA, DDX4, PPP3CB, INHBC, MYO9B, TMEM163, E2F4, CLIC1, CDK6, PIGA, DOK3, AGRP, CALB2, PTPN12, CDH2, MYC, STAT5A, DLG2, UGP2, GPC6, SLC11A2, PPT1, NEXMIF,
UBE2E2, PRKN, KLC4, SMOC1, GRK3, IGDCC3, SMAD5, PAK5, TSHZ2, RALGPS2, PTPRH, TGIF1, ALG1, SP7, TNKS2, RERGL, ARHGAP15, AZI2, TGFB2, SHROOM2, SMAD9, RHOBTB2, UCK2, CHRD, ARL11,
JUP, RHOBTB3, DOK7, SPNS3, PPP6C, ZFYVE19, CRB2, CD4, ARHGAP12, ARAP2, MYO9A, KAT2A, ARL4A, SAMSN1, INHBB, ARL5C, CALB1, GDF7, ENPP2, ITGB6, GDF15, CASP3, PIK3CG, WHRN, ERBB2,
TGFB3, YWHAE, SNX16, RGS18, ANKRD36B, ZFYVE9, SBF2, PTPRK, SKOR1, DOK1, ACVR1B, DIRAS1, DCC, PDZD2, GPC4, RGS3, EYA3, MRAS, LAPTM4A, VPS35, RAP2C, BMP6, PLCH2, AMDHD1, PLA2G4A,
SRGAP2B, GPN2, CCNG2, KLF11, LMBR1, RHBDL3, PPP2R5A, DOK5, SHC3, LDB1, RHOA, TSSK1B, FNBP1, GSC2, DUSP26, CDH5, GDF3, PPEF2, PAX7, RHOQ, RAB8B, SMURF2, SPAG6, SPTBN1, RGS7,
CRB1, NR1H3, RBM28, RAB2B, NIPAL1, SCRIB, COL1A1, SKI, NOTCH3, PPP2CB, KIAA1614, CAMK2G, TAMALIN, ARL4D, UBR2, CBLC, PIK3CB, AGFG1, SPNS2, DSTN, RBL1, NANOS3, CRK, GDF1, DPYSL5,
GDF11, DVL1, LIPE, SPRY2, EYA1, NEDD4, MEF2C, PPM1G, HNRNPK, GCM1, NCKAP1L, RAB12, PARD6G, CORO2A, RABL2B, IRS2, RGS14, PPP5C, PTPN14, PITX2, CUL5, FLT4, FNDC1, TAGAP, LRIG3,
INPP5D, CRTC3, ERBIN, FGF4, GAK, MAPK14, DKK1, GCG, PTPN13, CPEB3, PLCD4, RGS17, PPM1D, ADIPOQ, ATR, FCHSD2, PDP1, EFNB3, PIK3R1, ITSN1, CTNNB1, ANKRD13A, NIM1K, RRAS2, PPP2CA,
CIDEC, RAC2, HSPB7, DCUN1D2, SHANK2, RND2, PAG1, UCKL1, SMC1A, FLT1, C1QL3, AIF1L, PTPRB, KDR, RHOBTB1, GNRH1, SMG1, UBE2O, MAP3K6, JAG1, PTPRF, UBE2A, PLCB2, JUNB, CORO6,
RPS6KL1, FOXG1, RGS9, RAP1B, NGF, IRS4, BHLHE41, ALK, ENG, FNTA, SOX9, RAB5A, UBR1, SHC4, GDF6, HELZ2, LGR5, EFNB2, BET1L, SOS1, PAK4, GPC1, PTPRE, DOK2, PTPN22,
AMH, MOSPD3, CNTNAP4, SKIL, IRS1, FOXA2, RGS2, SRGAP2C, CASK, IGF1, SST, PAK3, SMAD6, GDF10, KIF5A, CSNK2B, SLC37A2, PXYLP1, PPM1A, PLCG1, NFAT5, ARL17A, SYNJ1, CLIP4, PLCL1,
PDK4, PARD3B, PTEN, GRIP2, TGFBR2, HACE1, CC2D1B, ABI3, BMP10, ARL6, SH3PXD2B, CD44, RHEB, RAD51D, MAP3K5, PAK2, ATG9A, INPP5E, RHOH, PRKAA2, DLK1, FKBP4, WFIKKN1, LONRF2, WWP1,
AKAP12, NOTCH1, G2E3, ACVRL1, RIT1, CERS1, WDR64, CORO2B, RAB5B, INSRR, MAP2K1, ATP13A3, GRK4, YAP1, BMP8A, FKBP1B, SHANK1, PIM1, RBPJ, MIB2, JUN, RHOJ, E2F5, PLCD3, OCLN,
RAP2B, FZD6, PPP2R5D, FHL3, UBE2B, FZD1, RGS5, REM2, SLITRK6, MSTN, CHKB, FGF9, SHH, HM13, TMED10, RHOU, VCP, ETNK1, KIF26B, ARL10, SSH3, NIPA2, MAP2K7, MAP2K5, CRKL,
KIF16B, CDKN2B, PIK3R2, ANKRD13C, ATP2B2, ACSL3, PTPRO, CBLB, SFN, MRAP, RASL11A, MIB1, TSSK3, ARF6, INPP5K, CRIPTO, PTPN1, VAPA, PTPRA, PI4KB, CALML3, FZD8, NLK, ARHGAP4, PDPK1,
PPP2R3C, UBE2K, NAP1L2, RGS8, TNS1, NANOG, STK40, SOX2, RAB4A, ITGA7, PTCH1, PP2D1, NANOS2, ETNK2, FKBP5, SMO, LRRN1, GREM2, LIF, UBE2G1, EYA4, GYS1, RHOB, ITGA11, ARF1,
PLCH1, RAB4B, UBE2W, FRS2, PCOLCE2, FKBP7, FCHSD1, PHLPP2, SGK3, PPARG, TP53, XIAP, RGS12, PPP2R5C, PPP2R5B, ITGA4, RRAS, DUSP22, RHOV, SPNS1, STAT3, ARHGAP20, RAB11B, PTPRC, MOSPD1,
RAD51C, IPO11, KLC1, SFRP2, GATA3, NFATC3, ERBB3, TNS2, PAK1, RHOD, NCK2, ARL3, KCNIP2, NR6A1, WNT1, GHSR, APC, HPCA, ARF4, ZNF587, FKBP1A, ARMC1, RPL10L, TNKS, VAPB,
LEFTY2, LIFR, CDC42, BIRC3, RAB2A, SMAD3, BMP8B, ZNF507, SCGN, UPP2, DLG5, RAB42, RAD51B, ABI2, EFNA2, PTPN5, RGS6, PTPRQ, PPEF1, LRRTM1, PGLS, ALG11, DVL2, MAPK15, ACVR1,
CSDE1, PLCD1, PTPRD, AXIN2, CDH22, RHEBL1, NR1D2, NES, C1QTNF1, SSH1, ALG1L1P, CCNY, PPP5D1P, ASCL4, FGF8, RALB, GATA4, KCNJ4, FKBP2, ARL9, NIPAL4, FBXL5, BMPR2, TMEM184A, INHBA,
EFNA4, GDF9, SMURF1, YWHAG, NOTCH2NLA, OCRL, ANKRD17, FOXH1, CDC34, NCK1, IFIT5, KIF5B, PTPN4, ULK4, PIK3CD, HSP90AA1, RAB39B, IL6ST, PTPRN2, MINK1, NRAS, LRIG2, CHKA, DNAJC27, RGS21,
PPP4C, GDF2, INS-IGF2, FAT4, SH2D1B, CCNJ, PTPRU, FRMPD2, SMAD2, ABI1, HSP90B1, GRIP1, LRIT1, ERAS, NOG, NEDD4L, CDH1, LRRC7, RASGRF1, RB1, PPM1E, DVL3, DERL1, PLEC, RAB8A,
ANKRD28, MYH3, SLF1, KMT2C, PPP3CA, TP53RK, RND1, PRTG, FZD3, GRAP, PECAM1, RGS4, GSC, CCNE2, MYSM1, ZFPM2, RAB14, NHERF2, E2F3, FKBP8, ARHGAP29, GPC2, TSSK4, ID1, TGFB1,
PTPRN, RND3, NME8, ARL14, RAB11A, PIK3CA, DNAJC6, PDLIM5, GAPDH, PTPRS, MTMR3, NTF4, MAP3K15, PPP1CB, ARL15, LRGUK, FMNL2, NODAL, RASGRF2, FKBP3, ANK2, LTBP1, TRIP10, USP32, MAPK4,
BDNF, NOTCH2, ACSL4, PPM1B, GATA5, SRGAP2, ARL5A, GRID2IP, MAP4K4, NAP1L3, STAT5B, ATXN2, RXFP2, TBKBP1, MAP3K1, RABGEF1, TRIM23, SMARCC2, RASD1, PPP2R3B, MYCBP2, MAPK8, DNM1, ARL16, DIRAS2,
PDZD7, DLX6, CUL2, OSCP1, MELK, PPM1F, KAT2B, AMHR2, GREM1, MAPK3, ITGA3, GOLGA7, RERE, INHA, TJP2, YWHAB, CASKIN2, FZD4, GPRASP1, FZD10, UBE2L6, ITCH, SMOC2, RGMA, INPP5B,
PDP2, ARL13B, LRRC1, MTOR, FKBP9, RHOG, ALB, RAC1, PWWP2A, BRAF, NR4A3, GPR119, BUB1B-PAK6, POU5F1, PTPRG, RAD51, PPP1CC, GFRAL, GPC5, ADCYAP1, CPLANE2, PLCB4, TMEFF1, RASGRP1, MEF2A,
RERG, ZNF740, SHC1, TRAF7, HIF1A, ITGB3, PALS1, KRAS, TGFBRAP1, PTPN7, KIF26A, NANOS1, ARL1, LNX2, TJP3, PTPN2, SYNJ2, RBPJL, EIF4B, SMAD4, HSP90AB1, LMBR1L, IGDCC4, NHERF1, DDX6,
SYNJ2BP, YWHAH, MRPL16, RASA2, FKBP11, S100A8, PTPN6, MAPK1, RBL2, DERL2, LRRC4C, TGFBR3, BMP15, MORF4L2, RASL11B, DAB2, TRIB1, SHC2, PASK, UBE2D1, RASD2, HSPBP1, UBE2C, PTCH2, NUMBL,
ZNF417, ARID4B, DUSP8, TSSK6, FSHB, PKM, PTPN9, SKOR2, TAF7, CBL, TLR3, PLCB3, GYS2, RESP18, ITPKB, SMC1B, CORO1C, UBE2S, LOC102724560, PLCL2, ROS1, APC2, MAPK11, CCN2, WNT3,
RASL12, ATXN2L, FNBP1L, CORO1B, SERPINE1, LEFTY1, CLIC5, WNT3A, PTPRT, PPP2R5E, ARL17B, PAX3, HECTD2, UBE2D4, HIVEP1, SRGAP3, ITSN2, E2F1, CCNE1, ITGB1, PIM3, NCKAP1, LNX1, FMNL1, UBE2R2,
RASL10A, FRAT1, ACVR2B, SAMTOR, HRAS, PPTC7, SHOX2, UBE2N, RGS11, EGF, BMP5, ARL8A, ITGA2, FLRT3, GRAPL, PIDD1, UBE2J1, NTF3, RHOT2, HSPG2, PLCG2, ARFIP1, FOXO1, PARD3, ARL5B,
PPP3CC, HPCAL4, TRIB2, PPP3R1, GPC3, SASH1, LDB2, E2F2, PAFAH1B1, MAPK7, RAF1, KIF2C, ANKRD12, GOLGA7B, RGS1, IGLL5, VAX1, SAMD5, RGMB, PEX11A, FOXO3, RGS19, BMP4, SH2D1A, YWHAQ,
NHERF4, NEURL1, TDRD6, PTPN11, ATAD2B, FZD5, PAPPA2, FSTL3, VSTM4, PCNA, GATA2, PPM1K, FZD2, INHBE, FST, DIRAS3, FRAT2, TNS3, EFNA1, PAEP, GUCA1C, BMP1, KCTD9, DOK6, BMP3,
KLF4, ANKHD1, ITGB7, OS9, SNAI1, FKBP10, SHOX, KLF10, CCND1, A1BG-AS1, KIF2A, FZD7, PDZD11, DMC1, ERBB4, SGK2, SSH2, CACNG3, EGFLAM, ARHGEF16, ILKAP, C2orf69, PPM1N, RASL10B, DCUN1D1,
PRKDC, HUNK, RGS16, GOPC, IGHV3-11, DAND5, STXBP5L, CC2D1A, CFL2, SOX1, MAGI3, SMAD7, CECR2, PTPN3, VAV1, IGHV3-15, MPDZ, WDR33, SLC11A1, NELL2, IL16, KDM6A, RHOF, HGS, PKLR,
PRKAA1, STK36, ANKRD52, RAP1A, TMEM184B, PAX6, FKBP14, SEC61A2, BIRC7, EDARADD, PRRX1, IGF2, CLIC3, UBE2T, PCSK6, PPM1L, RHOT1, INS, WASL, CALM1, PPP2R3A, PARM1, PTPRR, TMEM184C, PARD6A,
PIM2, LRIG1, PIK3R3, RGS13, TRAP1, KCNIP4, NOMO1, EYA2, UBE2D3, KIF5C, AGRN, GEM, RALGPS1, RPS6KB2, UBE3A, FBN3, LEP, ACBD5, FGF2, ARHGEF18, UBE2Z, TJP1, SNAI2, TTC39C, HOXA11,
EGFR, GRAP2, NEO1, AXIN1, MEF2D, LAPTM4B, PLAGL2, CAMK2A, MAPK13, SNRNP35, RPL10, TAF7L, ARL4C, ZNF622, PTPN20, SASH3, NUMB, NBL1, NR1H2, ARF5, TNIK, UBE2D2, TAB1, ZEB1, BMP2,
VEGFA

Kinase: ACVR1C (activin A receptor type 1C)
